Organism: Homo sapiens
Source: Enrichr library ARCHS4 TFs Coexp
Set type: genes whose expression correlates most with the named gene across public RNA-seq samples
Resource: http://amp.pharm.mssm.edu/archs4

Genes (299):
ABCC11 AC007325.2 AC073415.2 ACSF2 ACSM2A ACSM2B ACY1 ADAM15 AGR2 AGXT2 AIF1L AKT1 AKT1S1 ALDH3B2 ALDH4A1 ALS2CL ANKRD30A ANXA9 AP003419.11 AP1M2 AP1S1 AQP2 AQP3 ARHGAP40 ARHGEF16
ASS1 ATP6V0A4 ATP6V1B1 ATP8A2P1 AZGP1 BARX2 BCAM BCAP31 BCAS3 BHMT C11orf52 CA12 CACNG4 CALML3 CAMSAP3 CAPNS1 CASKIN2 CASP14 CBLC CDC42BPG CDH1 CDH16 CELSR1 CEP170B CH507-9B2.4
CHLSN CLCA2 CLCNKA CLCNKB CLDN3 CLDN7 CLDN8 CLEC18C CLTB CNKSR1 CNOT12 CORO1B CRABP2 CRACR2B CRB3 CREB3L4 CRIP1 CTC-518B2.8 CTSD CTXN3 CYB561 CYP4Z1 CYS1 DAO DCXR
DDR1 DEFB1 DEGS2 DHRS4L2 DMRT2 DNASE1L2 DUS1L DYNC2I2 ECHS1 EDN2 EEF1A2 EFHD1 ELMO3 EMCN EMX1 ENTPD2 EPHB4 EPN3 EPS8L1 EPS8L2 ESRP2 EVPL FA2H FAM50A FDCSP
FGF1 FKBP4 FOXP4 FXYD2 FXYD3 FXYD4 G6PD GALNT6 GATA3 GGT6 GIPC1 GLYAT GNB2 GPX3 GREB1 H2AJ HAO2 HID1 HIP1R HOXC13 HOXD8 HR HSD11B2 HSPB1 IDUA
IFITM10 IL34 INF2 INO80B-WBP1 IRX3 IRX5 IRX6 ISOC2 JAG2 JUP KCNJ1 KCNK5 KIF12 KIFC2 KREMEN2 KRT18 KRT19 KRT19P1 KRT23 KRT8 KRT8P18 KRT8P2 KRT8P36 KRT8P43 LAD1
LLGL2 LMX1B LRRC45 LSR LYPD3 LYPD6B MAP3K6 MAPKAPK2 MCCD1 MGP MIOX MIR1199 MLPH MT1F MT1G MT1H MTCO3P22 MTND4P35 MUC1 MUCL1 N4BP3 NAT8 NAXE NENF NHERF1
NHERF2 NHSL3 NME3 NPDC1 NPHS1 NPHS2 OGDHL OPRPN P2RY2 PAK4 PAX2 PDZK1IP1 PGLYRP4 PHLDA3 PIP PKP3 PLA2R1 PLEKHN1 PLXNB1 PLXNB2 PMVK PPDPF PPP1R16A PPP1R1B PPP4C
PRODH2 PROM2 PRSS22 PRSS8 PSMB3 PTH1R PTPA RAB11FIP3 RAB17 RAB1B RAB25 RAMP3 RAPGEF3 RARG RASSF7 RBP5 RGL3 RHOD RHOV RHPN1 RP11-295K3.1 RPS26P4 RPS6KB2 RTN4RL1 S100A13
S100A14 S100A16 SACK1H SCGB2A1 SCGB2A2 SCNN1A SCNN1B SCNN1G SCRIB SCUBE2 SEC61G SEMA3F SH3GLB2 SLC12A3 SLC13A2 SLC13A3 SLC17A1 SLC22A6 SLC22A8 SLC25A10 SLC25A29 SLC2A4RG SLC33A2 SLC34A1 SLC34A3
SLC39A6 SLC4A9 SLC5A10 SLC5A12 SLC5A6 SLC6A13 SMARCD2 SMIM22 SPDEF SPINK8 SPINT1 SPINT2 SPR SREBF1 SSH3 ST14 STAC2 STARD10 STUB1 SULF2 SULT2B1 SYT12 TACSTD2 TEKT5 TFAP2C
TFCP2L1 TGIF2-RAB5IF THEM6 TINAG TJP3 TLX1 TMC4 TMEM125 TMEM141 TMEM174 TMEM213 TMEM52B TMEM72 TMPRSS13 TPRN TRPV4 UGT2B7 ULK1 UMOD VGLL1 VTCN1 WWC1 XBP1 ZG16B

Set: FOXI1 human tf ARCHS4 coexpression
